Organism: Homo sapiens
Source: Gene Ontology annotations
Aspect: biological process
Evidence codes: IEA electronic annotation; NAS non-traceable author statement; TAS traceable author statement

Genes annotated directly (3):
- PNMT (phenylethanolamine N-methyltransferase): involved in, TAS
- PAH (phenylalanine hydroxylase): involved in, NAS PMID:2872999
- TH (tyrosine hydroxylase): involved in, IEA

Further genes annotated to more specific terms (9):
- KL (klotho)
- INSM1 (INSM transcriptional repressor 1)
- GCH1 (GTP cyclohydrolase 1)
- GATA3 (GATA binding protein 3)
- DAO (D-amino acid oxidase)
- TGFB2 (transforming growth factor beta 2)
- SNCA (synuclein alpha)
- DDC (dopa decarboxylase)
- DBH (dopamine beta-hydroxylase)

GO term: catecholamine biosynthetic process
The chemical reactions and pathways resulting in the formation of any of a group of physiologically important biogenic amines that possess a catechol (3,4-dihydroxyphenyl) nucleus and are derivatives of 3,4-dihydroxyphenylethylamine.
Identifier: GO:0042423
Synonyms: catecholamine anabolism; catecholamine biosynthesis; catecholamine formation; catecholamine synthesis
Parent terms: is a catecholamine metabolic process; is a catechol-containing compound biosynthetic process; is a biogenic amine biosynthetic process
Child terms with annotated genes: dopamine biosynthetic process (6); epinephrine biosynthetic process (2); norepinephrine biosynthetic process (5)
